Organism: Homo sapiens
Source: GTRD 20.06 (part 2 of 9)
Method: at least one ChIP-seq meta-cluster of the factor in the promoter, -1000 to +100 bp from the transcription start site

Bound genes, continued:
DNAJC25, PRKAR2B, ENSG00000242756, AC007728.3, C2-AS1, RNA5SP89, GPR55, LINC00941, EDAR, ZW10, TBCA, LINC01204, NCKAP1L, LRP6, SMAD3-AS1, GAB1, ENSG00000234816, ENSG00000258048, TTC38, SEZ6L, FRG1JP, NECTIN1, ENSG00000225238, KCTD2, IQCK,
TUSC3, ENSG00000240429, NAB2, ZNF660, ADA2, TTC14, KLHL33, QRICH1, RPL23AP79, ACOT12, LOC105372068, FAR1, PGAM1, PRDM11, NUP98, RN7SL371P, ENSG00000253196, SLC2A6, TTC21A, ENSG00000250684, AC026202.3, LOC100652758, LOC646012, LAPTM4A, ENSG00000269469,
LOC124902923, SH3BP4, ENSG00000253181, ACYP1, MAPK15, ABCA4, AC004691.1, MIR4425, NMRAL2P, CYP4F22, LCDR, RAB33B, NUP85, AL117379.1, QTGAL, ENSG00000270269, ENSG00000269811, HAUS4, CSNK1D, S100A15A, GPR107, BSN, ENSG00000183514, EDDM3B, CC2D2B,
EHF, AL357127.1, HIRIP3, RNF168, TECPR2, STRN4, AL354824.1, ZNF564, TMEM79, RNU6-1115P, AL049775.2, ZNF566-AS1, H3C13, CYB5B, MX2, FCHO2, TRMT9B, LINC02093, MICU1, ANPEP, ZNF8, STK11, ENSG00000231566, SWI5, SLC35F2,
CCDC68, RPL31P58, PDCD10, TRBV8-1, CLNK, CLDN1, ENSG00000283151, CTDNEP1, FAM107B, IER2, RSPH1, LINC01111, KRT10-AS1, NET1, STAG3, AL136141.1, FBXO11, ENSG00000218976, ENSG00000255465, NPFFR1, CLEC4OP, PLXNB2, KCMF1, SMG6, ZNF222,
TRGV2, OSTM1, NABP2, AC104984.1, ENSG00000251322, UFD1, PKMYT1, SEC24B, KITLG, ZNF518B, ZNF362, HSPB2, AL365356.4, ENSG00000228848, CPTP, COX4I2, MAPKAPK2, FOXH1, MIR150, ENSG00000260233, COA1, ORAI1, ENSG00000201628, ZSCAN31, DNAJC19,
ENSG00000225063, TFE3, ARL6IP5, KLK4, INSC, ZNF189, P3H4, GPBP1, ENSG00000233723, SNUPN, MBL2, ZNF649-AS1, ZNF16, MTHFD1L, LINC02731, NRROS, ENTPD2, SLC2A5, NRAS, POLN, ENSG00000259522, TNFRSF9, CAPN8, TSC1, MORF4L1,
CACHD1, PROC, GRIN3B, PINK1, SUGT1P4-STRA6LP, ENSG00000272145, LINC00339, ACAP2, ARHGEF2-AS1, TRIM10, ENSG00000260861, RPRD1B, TLR5, ENSG00000261595, AC022509.4, ZNF430, ENSG00000188185, SLC28A3, C1orf21-DT, HUNK, VGLL4, CIZ1, LINC00926, INSIG1-DT, TTLL4,
INTS9, RNU6-792P, GNG2, RALGPS1, MYH7B, UEVLD, E2F1, L3HYPDH, GSPT2, ADNP, DNM1L, ENSG00000260430, ACKR4, SLC38A9, PHOX2A, TRIM25, ENSG00000255916, ZNF730, ENSG00000280403, ENSG00000254333, TATDN1P1, RTBDN, RNU6-869P, GNL3, STYX,
ZCCHC14, ZCCHC24, ENSG00000246263, BBOX1-AS1, ANXA2, NDUFS2, ENSG00000204183, ENSG00000232352, CHURC1-FNTB, NRGN, CASKIN1, AC074044.1, ENSG00000279075, LINC03057, LNX1, GLRX5, ENSG00000173366, PARGP1, BEND5, MCPH1, ENSG00000271180, SAE1, ENSG00000227262, LOC100421468, SEC31B,
EI24, INSM2, ENSG00000280177, ENSG00000230482, DNAJC16, SGO1P1, PRAM1, DNAJB4, PYY, EFCAB14, FIGNL1, ENSG00000259843, HPX, TRIM47, ZNF514, HSF2, LINC01280, SRP68, DDAH2, IL27RA, PRR16, LINC01504, RAB6C-AS1, ENSG00000248884, AL157871.6,
ENSG00000264289, RNU1-1, ATP5F1A, LINC00426, AL390860.1, RPS4X, IL2RG, NDUFA8P1, TWSG1-DT, RPL14, COLGALT2, DERL3, ENSG00000226085, AL592166.1, SRGAP2, TOM1L2, NKRF, MRPL32, GLIPR1, AP003419.2, RIPOR3, ROCK1, TARS1, HOXC13-AS, RTN4RL2,
MDC1, RETREG2, ST6GALNAC4P1, ZHX2, ENSG00000217372, YIPF6, LOC102724877, AL031985.3, ENSG00000262703, AL136181.1, ABCC11, ADPRH, ELMOD2, CD244, AC010913.1, DCAF5, ENSG00000259363, ANKRD20A18P, KLC1, CHD6, BYSL, ENSG00000274086, ZKSCAN3, FLVCR1, ENSG00000235058,
ENSG00000257221, SDHD, C16orf95-DT, PLEKHA8, CDK11A, PRKD1, C16orf89, NAA50, ENSG00000258999, AC093484.2, AK7, ENSG00000224129, AL161729.1, OXT, AC010319.5, REPIN1, EMC6, AC007527.1, KRAS, UBE2V1P10, ENSG00000236318, XIRP1, DHX38, WARS2-AS1, RAB40C,
TVP23B, ZRSR2, ENSG00000270954, RPL10AP4, AL133346.1, APBB2, AMZ2P1, FAHD2A, INPP1, ENTPD6, CCND2, H4C2, OTUD4, ENSG00000267303, RPL15, SIN3B, ENSG00000177337, ADCK5, OLFML2B, MRPL53, ITGB5, MSN, RPS18P7, CD72, CORO2B,
CFAP65-AS1, NHSL3, ENSG00000185960, CDCP1, ENSG00000272921, UBA52, OSTC, ASB9, MORN4, IL12B, TGIF2-RAB5IF, GOLGA7B-DT, MAX, CXXC5-AS1, CEP72, FLT3LG, KAT2B, LOC105376350, CACNA1E, LINC00303, SLC35D1, ADCY1, LOC124903372, TRIM16L, ADD1,
SPATS2L, DCTN2, ENSG00000272269, S100A5, ENSG00000255234, ENSG00000232874, ATF4, AL663074.1, CPSF2, HOXA9, SMAD1, ENSG00000229970, RLF, RHOBTB1, MIR3936HG, ENSG00000259685, FIGNL2-DT, ESAM, TRAK2, IK, PWWP2A, MICU2, SRP68P3, POLD3, ZBTB14,
CCDC137, ARMCX4, AC008734.2, MYRIP, TM2D1, RIMBP3, STMND1, CXorf65, CDR2, ABCA5, HISLA, IGHD7-27, TRAJ11, PGAP4, PLD4, KCNA5, VCL, ENSG00000258544, CPNE8, AP003354.2, H3C1, ELF4, RN7SKP185, FALEC, AL445647.1,
LRIG1, TMEM266-AS1, AC104564.3, ENSG00000279155, ZFHX4-AS1, UNC93B1, DSC3, UPK3A, CIT, RBMS3-AS3, FMNL3, CILP2, NARF-AS2, DISP3, EGLN2, EMSY-DT, HEMGN, FSCN2, EDEM3, SCAF8, IGFBP7, SEPTIN5, SAMMSON, ENSG00000269546, UBE3A,
KLHL22, BMP2K, CXXC4, GFRA2, ENSG00000272192, CST9, RNU5B-1, SMAD2, ARFGEF3, NRL, RHEB, CD83, AC244035.2, BAG6, KLHDC9, SLC30A6, ZNF865, SMARCC2, FFAR2, NFYC, NBEAL2, CEP128, TBC1D2, CD44-DT, FEV,
ARPC3, ENSG00000268267, NMBR, RAB5C, EVA1C, SUN2, ENSG00000251298, ENSG00000224086, CHKB-CPT1B, NPEPPS, ENSG00000217801, ENO2, FBXW9, TRUB2, ACTA2, LRIF1, ZNF784, YAP1, ENSG00000251431, NNMT, EIF1, ZNF563, ENSG00000230021, MIR4453HG, RNF150,
AAAS, SMAP1, SIRPA, DDX42, AC026726.1, ZNF786, ZCCHC8, ENSG00000250538, HTR1E, KRT8P7, SMIM31, EXTL3-AS1, LGALSL, CHCHD2, CREB5, CAPN10-DT, ATP6V1G1, SPDYC, RPS6KC1, SELPLG, SF3A2, AP007216.2, ANXA5, RAC2, ZNF674,
ENSG00000250644, NRXN3, ENSG00000186047, AP002761.2, AC093788.1, COG4, USP42, ENSG00000257252, C1R, DLGAP2, ANKRD60, RNA5SP85, CLCC1, MOV10, KRT23, GPC5, MTHFD1, ENSG00000254678, HOMER2, TTC39B, WNT9A, ENSG00000223869, ATXN7L3B, ZNF613, METRN,
RABL3, CD109, CERS5, GLRX2, CCDC138, FAM240B, SPTLC2, FAM135B, PPP3CA, RFX1, AC106820.4, ERGIC1, PRO1804, BUD13-DT, CZIB-DT, FABP3, LINC02777, RN7SKP114, LOC102724023, ENSG00000277192, RTN4RL1, STEAP2, TRD-AS1, MAGI3, MCIDAS,
LRRC14B, SLC1A2, MIR6090, DCLK1, TYRO3, STXBP2, ENSG00000276784, ADGB, AC087623.3, TEKT1, HOXB2, MIX23, ENSG00000242444, GMEB1, ZNF224, AC072062.1, HDAC2, LCOR, ABCC2, MSRB2, MALL, ITIH1, ATG9A, CGB7, CDRT15P3,
STARD10, ENSG00000253374, CEROX1, POLM, PTPN12, MYO15A, WDR11-DT, SLC22A11, SLC2A4RG, ANAPC16, ARHGAP31, MT-TE, HDAC7, ZSCAN32, ECD, LOC107985579, LUC7L2, WNK3, KLHL7, CLU, GLB1L3, CCL3-AS1, ADARB1, MEGF8, TANC1,
ARK2N, MEAF6, RTN1, PLCB3, ITFG2, COL18A1-AS2, FAM241B, GVINP2, FRY, FABP1, C1QTNF9, LOC100420647, LOC124900369, MIR3929, TSC22D4, SNHG15, UBE2V1P7, GPX7, TWNK, TBKBP1, PIEZO2, TMEM18, C11orf96, H2BC15, ENSG00000235084,
ENSG00000272693, SLC6A12, BTBD9, CBLB, ENSG00000276991, AL137009.1, TIE1, ADM2, ZNF518A, BBS4, CHST6, LTAP1, MYCBP2-AS1, STPG3, NUDT22, LOC100271832, ZKSCAN1, SAMD4A, HSDL1, COMMD10, PLTP, ACTR10, APOBEC3C, SNRPD1, STIMATE-MUSTN1,
ENSG00000238279, ENSG00000282206, RPL7P50, COL9A3, ZNF771, ZNF322, SUSD5, DUSP8, NEURL1, SUSD6, BARX2, PNPLA4, VPS18, CILP, GRAMD2A, SOS2, PLA2G4B, GHITM, CLMB, NLN, LRRC75B, HOATZ, TRIM28, SNORD49A, RNU6-494P,
ENSG00000278451, PSMB10, ENSG00000229473, RAB31, ZNF546, ZSWIM7, SH3TC1, RPIA, ENSG00000279430, CTDP1, PRSS3P3, PLEKHG4, SMLR1, ARPC1BP1, TRIB1, AKR1C1, CHMP5, ZNF703, MTNR1B, ENSG00000245322, CAMK2G, CIAO2A, AC015712.7, RNU2-37P, TRERF1,
ENSG00000103472, ENSG00000227702, ST6GALNAC1, GSTA5, GABRQ, ENSG00000262560, SORCS2, ENSG00000260328, SLC38A2-AS1, SNHG20, AC079313.2, TEX41, RPL5P14, VPS72, ENSG00000267519, LINC00661, CZIB, ST8SIA5-DT, SNX5, OSBPL10-AS1, AC005072.1, BLOC1S2, PPP1R8, UBE2E3, CA9,
FBXL18, GALNT6, ACTL6A, SYT5, TOP2A, GNG12-AS1, MRPL46, PTPRD, NTRK1, LOC101927495, PNPLA7, AURKA, FBXO27, MTMR9LP, CCDC184, CYP26C1, SLC68A1, ENSG00000282682, LOC105374171, AC100861.2, CIMIP2A, ZNF195, KMO, LINC00690, AP000254.2,
FOXJ1, ZNF565, TMEM101, SEZ6, SLC14A2, PPP1R14B-AS1, LTB4R, LOC105371899, MIR4258, ITPKB, PRRG4, ARID3B, HMGB1P7, EPS15L1, PAXIP1-DT, H3P43, SCGB2A1, ARHGAP11B-DT, CD36, SWSAP1, ENSG00000274949, GPATCH11, NCBP3, RAMAC, CTTN,
CWF19L1, SCG5, ZNF493, RNA5SP22, HOXB6, ENO4, IP6K2, ARHGEF11, HEATR3, ZNF692, ST7-AS1, RIPK2, DOK2, USP2, RNF213, B4GALNT3, LOC124904039, AC008736.2, AC026803.2, FRMPD2, MATCAP1, DGCR8, SIN3A, SERPINH1, LHX1,
ADGRV1, RNA5SP82, ENSG00000283332, MSH4, ZDHHC20, RALGAPA1P1, AL360169.1, PCOLCE, SELENOH, SLC20A2, TBC1D32, ENSG00000259132, ARHGDIB, ST6GAL2, MRPL13, PPP1R10, LRRC51, DOCK4, MTRR, LINC01998, LOC124904687, AL161756.1, MCTS1, ENSG00000229878, AC006450.1,
SNHG16, GALNT1, ARPC2, AC110058.1, TMEM230, ENSG00000256843, SLC9A3-OT1, MTFR1L, TMEM131, AC007100.1, PABIR2, SLC71A2, AC109462.1, MIA2, ST6GALNAC3, AC105393.1, AC007637.1, PNPLA8, CLEC12A, RCHY1, AC016526.2, AC099684.3, UBQLN1, CDC42BPG, ENSG00000278966,
ATP5IF1, ENSG00000224764, ENSG00000269107, PFDN1, ADD3, FGF19, NAPEPLD, ENSG00000237054, SLC24A1, ENSG00000234336, NDUFAF8, SSPN-AS1, FAH, OLFML3, RANBP3, DAW1, ZNF28, DBP, RNU4ATAC, ZNF12, KDM5A, CISD1, ABCE1, FRMD7, TAMALIN,
PCDHA12, RNU6-800P, CASP8AP2, CLEC4A, ENSG00000279781, ENSG00000279806, CDK11B, MYL12A, MAK16, EIF2B3, SFMBT1, NOL12, USP3-AS1, ENSG00000126861, ACKR1, RPL34P6, ARL16, TNFRSF18, STXBP1, PCK1, EPO, CNIH3-AS2, ENSG00000228275, TEX22, TTL,
SLPI, TAF9, ERN2, ENSG00000269749, ZNF787, ENSG00000180867, RNU4-55P, ENSG00000279161, LHX9, TRIP13, ENO1, AC015813.4, ENSG00000253894, SCARA3, RNA5SP120, UTS2R, ENSG00000283460, C1QTNF5, TLNRD1, RBM19, PRR14L, RNPEPL1, SH3TC2-DT, LOC124902477, AC098828.2,
SQLE, APOO, ENSG00000276670, UCN2, CHRNB1, ZNF575, ID1, MAP3K4, RPL13A, SUCLG2-DT, ENSG00000257896, SHISAL2A, VWF, CTU1, TEX9, TENM4-AS1, RNF44, HELZ2, CEP164P1, PDRG1, ZNF417, PIK3R4, BMP6, ENSG00000276718, INSYN2B,
SLIRP, AC087362.2, YBX1, TNFAIP8, ACE, RPL32P23, CPNE5, ZNF318, RESF1, RYK, HLA-DMB, ENSG00000279114, RRAGC-DT, MAT1A, AC093424.1, SLC37A2, LXN, TPI1, ARHGDIG, TOMM34, LOC102546299, ZBTB4, NAMPT-AS1, KCNQ3, EMC7,
MOCS2-DT, TMEM139, TMEM35B, QRSL1, UBE2L6, MIR6815, LNCOG, MYBL2, PPA1, NAXD, NCKAP5L, MCM3AP, SEMA6B, HES5, PSMC1, ENSG00000266844, TRIP6, CYB5R4, EXOSC7, ENSG00000235151, CNOT8, TIMP2, SLC25A14, ETFDH, LAMTOR1,
MIR6781, STAU1, LMX1B-DT, CCDC92B, ENSG00000277288, PHF10, LRRC37A16P, POLR1C, CDK6, DOK7, RPP38-DT, ENSG00000277718, FBXL13, ENSG00000261202, VAMP2, LINC01399, SNORA74D, ATP11A, SEPTIN4-AS1, DNAJC2, TTLL11, KIAA1328, LOC105372209, TEX264, AL122023.1,
MORN5, ENSG00000177822, YWHAEP7, RNU4-9P, WDR73, SNORD37, ENSG00000235549, ENSG00000232504, TJP3, MAP2K5-DT, CHCT1, IGSF3, DHRS11, ZFHX3-AS1, RPL26P8, YAP1-DT, TRIM15, PLEKHF1, KLHDC7A, ENSG00000267314, RN7SKP43, LINC02915, TRGV9, ZNF295-AS1, KIF18B,
CCDC63, RNU6-992P, HYAL3, Z99774.1, RPL9P14, MAP1LC3A, CENPH, DNAH17, DROSHA, CARNMT1, LOC100421347, INPP4B, ZNF789, PTOV1-AS1, NIPAL1, GABARAPL2, LINC01012, CEACAM16-AS1, ZNF682, ENSG00000267582, AC011611.2, ENSG00000213560, MIR3126, CSRNP3, PROM1,
MLF1-DT, ENSG00000176659, IL6, ABCD4, EFCAB6-DT, AC069185.1, SLC38A6, ENSG00000242797, ARL11, TNFRSF25, GNA13, RSPH1-DT, AC022916.1, ADRA1A, ENSG00000279212, RPL11, BRME1, MAEL, LOC101928924, AC091173.1, GMNN, AC022140.1, IGSF9, C1orf162, VPS26C,
DPCD, PRRT2, PRIMA1, ENSG00000258633, NRN1, TEKTIP1, CDC42SE2, SCGB2B2, CCDC93, RASSF7, FHOD1, XCR1, EPDR1, ENSG00000267287, HSD17B14, MRPS12, VANGL2, AL121759.1, LINC02614, USP48, ENSG00000259088, AC073525.1, RBM23, AC068724.1, CFAP251,
AC064801.1, CCDC59, SPMIP8, CFAP70, MDK, LILRP2, GARS1, DNAH14, DDX39B, AC006159.1, CWC22, LOC100422549, HOOK3, ZNF623, SHF, SACK1F, EFNB1, SRGN, IGHV3-65, ATRNL1, DNAH10, PVT1, FAM151B, SVOPL, ENSG00000277553,
TSEN2, GSTM4, VPS52, RBM34, SLC67A1, CPNE1, LOC105370489, ENSG00000226652, SCN4B, RNF38, ZBED11, ENSG00000270299, MMP8, GAPDH, RNF4, TFAP2D, TRAFD1, UBE2D1, WWC2-AS1, URI1, ENSG00000256721, GABBR1, ENSG00000233070, RPL10P15, CCDC141,
GYPB, EPB41, ECT2, ELFN2, ATP1B3, ZNF664, AC010336.3, ENSG00000259699, TMX1, HSPA2-AS1, GUSBP11, MYH10, UBTD1, PIK3CB, RUNDC3B, JMJD7-PLA2G4B, DCLRE1B, AHI1, CBX6, ZKSCAN7, GTF2IP4, GFRA3, MIR6504, ENSG00000257818, C10orf55,
ENSG00000261439, MRPL9, PAFAH1B2, HEXA, ENSG00000205361, R3HDML-AS1, RNF169, LOC124901405, PIP5KL1, ENSG00000251296, RXRA, HERC4, DPY19L2P2, CHAC1, ZNF517, GAS5, ADRA2C, MVP, PICALM, COL12A1, GSDMD, AC092431.1, MIR3973, AL133297.1, ZBED8,
RN7SL144P, ANKRD26P4, AC069366.2, RASGRP2, VPS37B, ITPR1-DT, C2orf69, PDE4D, UQCRBP2, CACNB2, CEP250, RALGAPA1, AC008738.2, AC136475.9, TIGD3, CCT6B, ADAM12, CDH26, ENSG00000283525, AL137784.2, TEX12, KHDC1-AS1, ADCY6, HSD17B1-AS1, NGEF,
SLC38A4-AS1, EIF2B1, PLPP7, JARID2-AS1, LINC00523, MAP4K5, NCOR1, MSANTD3, MT-CO3, AARSD1, ENSG00000280183, TPD52, RHPN1-AS1, ENSG00000272562, DACT3-AS1, DHX57, VANGL1, CYFIP2, MCCC2, ENSG00000259059, DARS1, AL138963.1, AC005224.1, AC084125.3, ENSG00000227854,
ZNF461, SPTLC1, CEP78, SFRP4, CFTR, VEGFD, PPM1B, SUV39H2, ENSG00000270084, UBE2I, AL021920.1, NEU4, TIPRL, RN7SL178P, UCHL3, TOMM5, GPS2P2, PTTG1IP, SERPINB1, AP003385.3, ZNF41, TMPRSS6, WARS1, TNKS2, MAGOH,
LDHB, DCAF11, DNAJB6, ZNF519, KCTD21, HLF, FAM171A2, LOC105371773, ZNF765, STAU2-AS1, GSTP1, FILIP1L, ENSG00000145391, LENG8-AS1, ENSG00000249085, ENSG00000231170, ENSG00000230309, GTPBP6, RESP18, ZNF175, CDK18, AZU1P1, AZGP1P1, MAPKBP1, COA7,
SLC30A5, ELOC, CPEB1, TBC1D4, TIMP4, MIR4521, VAV2, WWC3, RNU4-25P, LOC124903523, ENSG00000248993, DDX25, ENSG00000238266, AKAP12, ENSG00000279874, ENSG00000215105, CRAT, AC067930.1, DENND4C, KRT19P2, MIR4252, DLG1-AS1, SEMA6C, TARBP2, ENSG00000283299,
RNF157, TMEM176B, LINC01363, MIR570, GK, ANKS6, LOC105377134, TRIM67, CCL27, GIT2, PURB, LINC01751, RNA5SP318, PDCD6IPP2, ENSG00000267618, ZG16B, PHACTR2, NFATC2, ENSG00000253603, PMP22, ENSG00000115239, IGHV3-74, TOR2A, MUTYH, MIR6892,
ZDHHC5, MAD2L1, LBX1, MIR7973-1, HSCB, MYO1G, ENSG00000272647, NRP2, ELANE, SMIM7, ODAPH, DDX28, ENSG00000258647, MTATP6P26, TNFRSF11A, AL049775.3, ENSG00000272195, ZBED3, COA5, FAXC, AC106789.1, PRR18, CHST15, ENSG00000267905, ZFR,
ZNF343, ANP32AP1, ENSG00000279172, CLIC1, NOP35P1, LINC01537, MMP17, TMPO-AS1, ENSG00000180610, CTSS, ENSG00000276805, AC067930.3, UGT2B11, UBL4A, FAM86GP, DALRD3, LINC02688, SERPINA1, AC068205.2, ENSG00000254240, GPATCH2, ENSG00000273701, ENSG00000280053, KDM4A, POMGNT1,
C1orf105, MIR5188, ENSG00000254131, SLC25A24, DPH1, FBXO16, H4C3, ERCC4, SLX4IP, SAT1, ENSG00000223725, AC012313.9, PITPNA-AS1, RNU6-1039P, POLR2C, ZNF665, HS6ST1, DRC2, TRAPPC3, AP003059.2, THAP7, LTV1, SLC12A7, AC008149.1, RHOBTB2,
SETDB2, IMP3, AL162231.2, C16orf95, PCDH9, HMGB1P23, CABLES2, HMG20A, SETD4, PLS1, PRR29-AS1, TOB2, UBP1, CSNK2B, PSME3, COPS6, ENSG00000262539, MIR3166, AC068025.1, CES3, AC243960.3, ZFP64, DEGS2, LOC105371279, BIN3,
DPH3, MAP4, TPPP, HCG25, ENSG00000257228, WDR27, MIR34C, EZH2, ITGB1, C1QL1, TSPAN3, AL138885.2, ANP32E, CDKN2B-AS1, CPEB2, CALML4, CDYL, SUCLG1, ZNF672, DIP2A, ALS2CL, SMTN, ALG14, PDE4C, LINC02293,
RHPN1, TRAF1, AC016405.2, CNTNAP2, LINC01101, WSCD1, CCDC71L, UBR1, EFR3B, TRIM3, STX17, SCIN, STX3, AC090948.2, SLC26A2, CHPT1, STIM1-AS1, VCAN, ETS2, ENSG00000236591, LINC02321, LOC124900441, ENSG00000268889, ENSG00000228624, IQSEC3P2,
HMMR, NDUFA8, MITF, GNAS, MCTP1, MIR3912, SLC27A3, USP5, SPX, AL023806.1, PBX1, NUTF2, GTF3A, AC093911.1, EXOG, ADAM17, RNU6-1158P, NCMAP, GAREM1, AQP4-AS1, VMA12, CHST13, TNKS, CALU, KIAA0319L,
CA1, ENSG00000241456, RNA5SP490, KARS1, RNU1-148P, MAB21L3, LINC00347, IKZF2, LINC00847, C9orf163, EPHA3, ZNF557, XYLT1, TSLIG2, DENND1A, PTGES2-DT, NATD1, PEDS1-UBE2V1, TARS2, MED9, PSME3IP1, RNA5SP481, ABHD12B, SARNP, TFAM,
TMEM51-AS2, TBCCD1, DKK2, NIP7, AC012531.1, BX255925.1, PRPF38B, FRG1-DT, LOC105370185, AC011498.1, FBXO33, ENSG00000228340, ENSG00000267452, SLC25A3, FYCO1, AC103681.2, AC121338.2, ADAMTS7P4, YARS1, ENSG00000272916, ENSG00000279140, HPS3, RN7SL68P, PHEX-AS1, SLC25A6,
ENSG00000218363, STK10, ETAA1, ENSG00000261611, FAM114A2, MCM4, ENSG00000279268, ENSG00000277583, DCAF1, CATSPERE, LOC729732, ZNF783, ADAMTS17, YEATS2, GZMA, FAM30A, ATP6V1FP1, FAM131A, GPRC5D-AS1, ASCL1, TMEM74, IL4R, AC110769.1, MIR1245B, ENSG00000249519,
ENSG00000231471, SLFNL1-AS1, COLEC11, ENSG00000158169, LINC02734, CDK14, PSMD2, HPS5, ENSG00000235319, CAMKMT, NDUFB2-AS1, LY6G5C, RNF123, VPS35L, TMEM156, CLSTN2, PIM1, ENSG00000228242, AC022884.1, ENSG00000246627, PCYOX1L, ENSG00000219163, KCNH2, SAP18P3, CRK,
STAG1, ENSG00000267751, MICA-AS1, VAV3, TAF1B, CFAP69P1, ENSG00000247699, CAPN9, CCL4L2, ZFAND6, AL353740.1, GREB1L-AS1, C19orf38, TMEM132E, NSMCE4A, OLFM1, AC013565.3, PLA2G4D, CD302, H3P9, ENSG00000232298, AGPAT4-IT1, AL449423.1, CCL22, SORBS3,
ECSCR, ENSG00000228432, PNMA1, KCNJ15, ENSG00000259826, MIR4776-2, MIR4766, ENSG00000227773, TNPO2, SLC25A20, ENSG00000262587, UBR7, LINC01825, CST6, NAPA, AC242426.3, ENSG00000264834, POLD2, LINC00964, SLC25A22, PGLS-DT, AL513285.1, LINC01414, DBH, STARD6,
CRTC3-AS1, NEK3, ENSG00000243479, ENSG00000270902, TFIP11, PHF12, INTS5, TOR4A, COMMD6, ARHGAP9, ENSG00000279250, ASB1, IGHD5-12, ZNF358, ENSG00000214265, AC021188.1, MEMO1, SLC25A30, SERTAD1, NAE1, MYBL1, TCHHL1, RAB18, CRLF2, NRAD1,
TJAP1, NLGN1, ENSG00000270761, DIPK1B, LINC02971, AP000233.1, ATG3, ADGRA3P1, ENSG00000237923, MMP12, ENSG00000267990, RBM47, ELP1, ADAP1, BMAL2, ENSG00000259404, EIF3G, CDCA8, MYO3B-AS1, ENSG00000232624, ENSG00000234521, ITSN2, AC114271.1, CCDC9, ZNF473,
C1QBP, TRDJ3, OTX2, MYL6B, LNC-LBCS, AC009086.2, DYSF, ATP5MC2, LPP-AS2, ENSG00000260735, ALDH1A3-AS1, AC087392.5, SUCLA2, VIRMA-DT, ABCA17P, MIB2, PARL, CRACR2A, ENSG00000224856, KSR2, RNF103-CHMP3, NUP42, AC040934.1, ZNF792, FEZ2,
LINC00513, PRAME-AS, AL160408.4, E2F4, GTF2IRD1, P2RY1, ATP5PF, RNASE7, MAJIN, ELF3, KIRREL3, MED27, PDAP1, ZHX1-C8orf76, FADS2, PMAIP1, GPSM3, ENSG00000267676, ENSG00000230641, IL23R, PCBP2, TRIR, ENSG00000268133, HM13, CTH,
CFAP58, RNU4-38P, GUCY1A2, ERRFI1, FLT4, FAM9B, MIR3165, TMEM68, METTL9, C19orf67, CPM, SV2B, TNFRSF10B, ENSG00000276087, AC125494.1, ZNF844, PGRMC2, ENSG00000227160, PHLDA3, CRHR1, SLC18A2, PTP4A3, MAPRE3, MKRN2, SELENOI,
ALKBH4, HK2-DT, ENSG00000246575, ENSG00000260148, MIR4439, UBE2T, RNU6-1220P, AP005482.2, MOSPD3, MT-TA, STX18, ENSG00000270961, NALCN, SUFU, PRR7, RNVU1-3, MIR5680, VPS9D1, RNA5SP442, EFHC1, KIFC1, AOAH, CTSC, ARHGEF38, PRDM5,
DRC12, PRR5-ARHGAP8, PCBP4, TMEM134, SLC16A14, STRN3, SSBP3, GCNT3, ENSG00000217488, LINC01497, ZNF385B, ZBP1, LINC02953, PPTC7, RCOR2, CD37, ENSG00000261071, CRYBG2, MSLNL, ADD3-AS1, CCDC125, PLEKHG3, ITK, FGF4, NEK2-DT,
SFRP5, FAM193B, PUM2, ENSG00000236816, PSMB7, ENSG00000236347, ZBED6, DRC8, USP18, HTR5BP, RN7SKP13, NR1D2, ZNF583, MINDY2, TSTD3, CALCOCO2, LINC02980, MINCR, MIR6772, SPATA18, ENSG00000237775, NFKB2, TMEM164, BLOC1S3, ENSG00000279905,
AL513327.3, MARVELD2, AC127459.1, DGAT2L7P, MRPL35P2, CDKL5, SENP7, ENSG00000258636, IFT56, COX8A, TNFRSF10A, MIR205HG, ASPH, SCRIB, CXXC4-AS1, AC004895.1, NANOG, GIPC1, TAOK3, ISM1, COMMD5, OGFOD2, AMBRA1, MCOLN3, AIRIM,
KLF6, AC034223.1, PHLPP1, NACA4P, MT-TV, LIN9, CFAP206, S100A2, LINC02424, SLC29A1, POLR3E, AC116036.2, RAB30-DT, RAD54B, PURA, ENTPD3-AS1, TOM1L1, RIOK2, LINC01513, USP4, AL359706.1, UBXN8, PTPN5, LINC00629, NTAN1,
RREB1, ENSG00000267239, PITPNM2, NR4A1AS, ENSG00000221990, ENSG00000244560, PATZ1, FBXO22, GCC1, RRP12, ENSG00000225506, TRMT2A, LPCAT2, RN7SL198P, LINGO1, NKG7, C1orf35, FAT2, ENSG00000224713, CT75, RABAC1, IPO7, PARD6B, ENSG00000260914, SESTD1,
IFNAR2-IL10RB, AC092171.4, ENSG00000233038, ENSG00000205056, PABPN1, SPATA33, ZNF212, RNU6-1008P, RBM4B, BEND6, CITED4, LOC107986951, TOR1A, RIOX1, ENSG00000181511, FNBP4, ENSG00000269800, ENSG00000105793, RSRC2, C1QTNF1-AS1, NR2F2-AS1, AC090844.2, PLCH1, CES4A, OR13C6P,
MRPL16, SPRY4, B4GALT1-AS1, LEPR, RNU6-1300P, RNF222, RUSC1-AS1, GTF3C5, H2AC21, IBA57-DT, LINC01303, KIF26B-AS1, DNAJA4, AL513314.2, IKBIP, PPT2-EGFL8, AL353747.2, ARMH1, ENSG00000124593, SF3B3, RNF216P1, ZCCHC18, ZFC3H1, RGS9BP, USP30,
AP1B1, AC090912.1, ENSG00000233547, GCNT2, TBC1D24, GCSAML, ASCC2, AC009118.2, RBM33-DT, ZNF542P, MCAM, MIR141, CREB1, ZWILCH, PSEN2, ENSG00000267656, DNAJB13, AL359317.1, HMX3, AC011484.1, AKAP6, SDF2, GOT2, CCNI2, RLN3,
KLF15, ISY1, LINC02412, TERF2, IBTK, PMF1, HPCAL1, AL136307.1, PCDHGB7, EMP1, ARPC1A, LOC101928893, AJUBA, ENSG00000267022, AC096736.2, AC003965.2, VSNL1, GPALPP1, B3GAT2, DDX3X, NGRN, CLN3, ZNF121, GPR160, FKBP11,
ENSG00000283635, YAP1P3, ENSG00000276678, MMS19, AC022778.1, AKR1C3, TRIM37, VPS51P1, ENSG00000262304, WFS1, HEY1, EEF1E1, CAV2-DT, LRRC37B, PSMG3-AS1, TUBD1, SLC6A14, ENSG00000253633, GALNT10, COL10A1, TMEM52, AC104695.3, EIF2B4, MYORG, ENSG00000281641,
HYLS1, VPS37C, MIR4289, AC008592.2, NPDC1, NR3C2, INTS12, ENSG00000244286, SLFN12, ENSG00000230526, RPP40, SSX2IP, TMEM222, NKD1, LRRC37A15P, APMAP, MORC2-AS1, CAPN12, ENSG00000251685, PIGB, AC021549.1, GOT1-DT, GRAMD1B, LEPROTL1, SYBU,
TRIM5, AC108482.1, ITGAL, CCR10, MPPED2, RABGAP1, WWC1, DKKL1, DRAM2, ENSG00000212978, NDUFB2, AC078929.1, BST1, FIGLA, CROCCP3, COQ2, ENSG00000231764, SRSF9, ENSG00000261582, ENSG00000259413, TRDMT1, ENSG00000235491, RASGRP1, BZW2, ABCB1,
ENSG00000255760, ZNF608, TERC, AC104389.5, ZNF202, PTMA, ENSG00000235366, ENSG00000261575, LRRC3, LSM11, TMEM80, CFAP263, CCPG1, ENSG00000141858, GGH, ZWINT, MTFMT, IL20RA, COX11, CD70, SAT2, ICAM2, AP003174.1, AC067817.2, DLL1,
TTC23L-AS1, UBL3, MRPS2, PGM2, ARMC2, ENSG00000279799, ENSG00000277755, MECP2, LOC105370460, ADGRF4, CORO1B, SEPSECS, LOXL4, MIR320C1, NCK1, SMARCAL1, CSHL1, FABP6, ENSG00000223799, HOXA10-HOXA9, PTPA, TLE2, CALM2, SLC6A13, LUM,
SBSPON, CAT, SNAPC1, DDX31, AL356441.1, RECK, PFN1, ZHX3, COL7A1, CYP11A1, ANO6, ASPM, SCFD1, TMEM213, RN7SL606P, DICER1-AS1, ENSG00000282933, LOC105370103, PEX1, ENSG00000271853, NOC4L, PROSER2, RAB29, ENSG00000235408, H2AZ1,
CEP295, ENSG00000188707, NUDT8, AHCYL2, INAFM1, OR7E14P, ENSG00000249262, PIGV, ENC1, MGMT, SLC52A3, WDR97, RPL9, FAM220A, ARL5B, ENSG00000280110, ENSG00000255427, OSCAR, TRBV27, ENSG00000225365, PHACTR4, ST6GAL1, CDH24, MAP3K1, TTPAL,
ENSG00000260455, SGO1, EWSR1, AC078880.2, MALT1, SMCR8, TFRC, HPN, ENSG00000228485, ENSG00000257912, AKAP13, UNKL, LZTS1, JMJD7, FIP1L1, ZSCAN23, VPS37D, EMC9, ENSG00000260159, LINC01139, SLC75A1, SRSF1, AK5, SRRM3, AC092944.1,
BLTP3A, LINC00028, SARDH, MIR5093, KCNK7, RPL31P29, PRPS1, LEAP2, MIR210HG, WDR17, LARS2, INAVA, SAPCD2P4, AL592494.2, ENSG00000004866, APOD, BCL2L2-PABPN1, ALDH1L2, TAL1, MTMR7, CUL4A, GDPD1, RNU7-195P, IQGAP3, HYI,
ENSG00000258658, NPHP3-AS1, TTC39A, EMILIN2, PARP2, ENSG00000280129, KAT7, SNURF, AC100871.2, CS, CHMP7, TCTA, RUNX1T1, TRAK1, DIS3L, DAP3, UFSP1, SNX9, VSIG10L, MRM1, SPAG5, GPNMB, SOD2, FANCM, ENSG00000229048,
SAYSD1, CCDC69, SRD5A3, LIG1, IGF1R, DICER1, FUCA1, RNF122, ENSG00000229609, SPINDOC, CFAP77, TMEM116, AC011840.3, RPL13AP27, RCAN3, CLTA, SDCBPP1, AMD1, UROS, ANKRD20A3P, TACSTD2, HECW2, ENSG00000232117, MCTS2, ENSG00000263884,
AC133961.1, TOPBP1, CYP26B1, LINC01553, TMEFF2, LINC02464, AC108449.3, MIR223HG, BBS2, CXCL16, RPRD2, KCNH4, ENSG00000253549, MAPK8IP3-AS1, SEMA4C, OXCT1, ABCA1, CEBPB, HSD17B10, IRF5, TADA2A, MYO1C, SNCAIP, RECQL, REPS2,
C12orf57, ANXA4, THUMPD3-AS1, UQCRC1, UQCRB, EMD, EIF3H, AC092140.1, SNRPB, AC099788.1, LAMB4, MBOAT1, AKT3, SRARP, MEST, ENSG00000266086, NKD2, AC079414.1, PDLIM7, AC106037.3, ARSA, GPRC5C, SLCO3A1, SKIC3, AC011891.2,
ZAR1, TSPAN19, ZNF436-AS1, ATP5PB, OSTF1, NOTCH4, ENSG00000184414, FAM90A1, AC027644.3, LINC01413, ENSG00000280003, CASD1, CADPS, SLC41A3, MTG2, ENSG00000205794, SNORD46, CENPM, SYNDIG1L, AL021408.1, ENSG00000269014, EPHB2, TOMM22, GNAZ, LIPH,
AL356481.2, GSE1, APTX, CIP2A, RPL3, MARCHF6-DT, SLC12A2-DT, ENSG00000279956, ENSG00000277831, TMEM277P, AL583722.2, AGBL4-AS1, ENSG00000279641, AL355297.3, TIPARP, SMARCC1, RNU6-826P, NSUN2, AC106739.1, ENSG00000269737, ENSG00000204060, RHCE, AC009686.2, CIAO1, AL512444.1,
LOC100287808, TBC1D9-AS1, PGAP3, ZDHHC16, ZNF57, LOC105370047, RNU6-914P, SLC66A1, DCAF6, TUBB2A, WAS, ENSG00000236021, CDK12, SGK1, CCDC74A, AL132655.3, DHCR7-DT, CHMP6, DCDC2B, MYL9, RNU7-165P, ADGRL1-AS1, ZNF276, STK38L, AGAP1,
ENSG00000225742, ATPAF2, FOXP2, PLEKHA7, ZC3HAV1L, AC022509.3, SMCO4, PCSK7, RNF224, PRPF4, PROKR1, DIAPH1, PON2, TRIT1, HSPA14, SIVA1, H2AC25, ARNT2, LINC00856, LOC101929494, ERP29, PPOX, F12, ATP7A, NDUFAF5,
ZNF213, SLC9A6, ENSG00000248571, RPS2P36, ENSG00000249494, LINC01336, ENOPH1, ENSG00000204709, ASB5, ENSG00000258476, LIG3, ME1, GBP3, ERAP2, WTIP, SAPCD2, LINC01359, ENSG00000231643, MIR6888, NME6, AC107993.1, CFL1P8, ENSG00000228175, AC131210.1, POLR2J4,
RNU7-136P, SLC17A5, HSPBAP1, MRPS30, KCNK4-CATSPERZ, ENSG00000251550, ENSG00000266950, AC099343.2, SNRPF, CABCOCO1, MIR4754, RASSF9, BHLHE41, SMAD9, CD40LG, PSMD10, TASP1, MRPL57, PARP9, APP-DT, SLC35E2B, ENSG00000272694, ENSG00000254699, SLC25A48, ENSG00000273844

Factor: TCF12 (transcription factor 12)
